Organism: Homo sapiens
Source: Enrichr library Elsevier Pathway Collection
Set type: genes taking part in a curated pathway
Resource: http://www.transgene.ru/disease-pathways/

Genes (18):
- IL6 (interleukin 6)
- CXCL16 (C-X-C motif chemokine ligand 16)
- JAK1 (Janus kinase 1)
- CEBPB (CCAAT enhancer binding protein beta)
- IL6ST (interleukin 6 cytokine family signal transducer)
- IL23A (interleukin 23 subunit alpha)
- TYK2 (tyrosine kinase 2)
- CXCL11 (C-X-C motif chemokine ligand 11)
- CXCL10 (C-X-C motif chemokine ligand 10)
- CXCL9 (C-X-C motif chemokine ligand 9)
- IL6R (interleukin 6 receptor)
- IL12A (interleukin 12A)
- IL12B (interleukin 12B)
- STAT3 (signal transducer and activator of transcription 3)
- JAK2 (Janus kinase 2)
- STAT1 (signal transducer and activator of transcription 1)
- IFNG (interferon gamma)
- TGFB1 (transforming growth factor beta 1)

Set: IL6/IL12 Signaling Activates Immune System in Multiple Sclerosis
